Organism: Gallus gallus
Source: Gene Ontology annotations
Aspect: molecular function
Evidence codes: IEA electronic annotation

Genes annotated directly (2):
- NAE1: enables, IEA
- UBA3: enables, IEA

GO term: NEDD8 activating enzyme activity
Catalysis of the initiation of the NEDD8 (RUB1) conjugation cascade.
Identifier: GO:0019781
Synonyms: RUB1 activating enzyme activity
Parent terms: is a ubiquitin-like modifier activating enzyme activity
